Organism: Danio rerio
Source: Alliance of Genome Resources disease annotations
Evidence codes: IEA electronic annotation

Associated genes (1):
- rest (RE1-silencing transcription factor): implicated via orthology, IEA based on REST (Hsa)

Disease: autosomal dominant nonsyndromic deafness 27
An autosomal dominant nonsyndromic deafness that has material basis in variation in the chromosome region 4q12-q13.1.
Identifier: DOID:0110556
Synonyms: autosomal dominant deafness 27; autosomal dominant nonsyndromic hearing loss 27; DFNA27
Parent terms: is a autosomal dominant nonsyndromic deafness
